# agammaglobulinemia 8b, autosomal recessive

Organism: Homo sapiens
Source: GenCC gene-disease validity submissions

Genes (1):
- TCF3 (transcription factor 3): moderate (autosomal recessive, PanelApp Australia) PMID:8001124 PMID:8001125

Identifier: MONDO:0859234
